chemokine receptor antagonist activity
Macaca mulatta, Gene Ontology annotations

Interacts with chemokine receptors to reduce the action of a chemokine.

Identifier: GO:0046817
Parent terms: is a receptor antagonist activity
Aspect: molecular function
Evidence codes: IEA electronic annotation

Genes annotated directly (1):
- CCL5 (C-C motif chemokine ligand 5): enables, IEA
